# circadian regulation of gene expression

Organism: Canis lupus familiaris
Source: Gene Ontology annotations
Aspect: biological process
Evidence codes: IBA biological aspect of ancestor; IEA electronic annotation; ISS sequence or structural similarity

Any process that modulates the frequency, rate or extent of gene expression such that an expression pattern recurs with a regularity of approximately 24 hours.

Genes annotated directly (2):
- PPARA (peroxisome proliferator activated receptor alpha): involved in, ISS
- PPP1CA (protein phosphatase 1 catalytic subunit alpha): involved in, IEA; ISS

Genes annotated directly: involved in, IEA (26):
EGR1, KMT2A, RBM4B, NGFR, MYCBP2, TOP1, OGT, BMAL1, NOCT, PPP1CB, HDAC3, ID4, ATF4, MC3R, ID1, ID3, NAMPT, KDM2A, MYBBP1A, ID2, LGR4, HUWE1, NR1D1, KDM8, HDAC1,
RELB

Genes annotated directly: involved in, IEA; IBA (4):
CIART, CLOCK, NPAS2, PASD1

Genes annotated directly: involved in, IBA; IEA (9):
- BHLHE40 (basic helix-loop-helix family member e40)
- BHLHE41 (basic helix-loop-helix family member e41)
- CRY1 (cryptochrome circadian regulator 1)
- CRY2 (cryptochrome circadian regulator 2)
- NR0B2 (nuclear receptor subfamily 0 group B member 2)
- PER1 (period circadian regulator 1)
- PER2 (period circadian regulator 2)
- PER3 (period circadian regulator 3)
- RAI1 (retinoic acid induced 1)

Identifier: GO:0032922
Parent terms: is a circadian rhythm; is a regulation of gene expression
